G-rich strand telomeric DNA binding
Sus scrofa, Gene Ontology annotations

Binding to G-rich, single-stranded, telomere-associated DNA.

Identifier: GO:0098505
Parent terms: is a single-stranded telomeric DNA binding
Aspect: molecular function
Evidence codes: IBA biological aspect of ancestor; IEA electronic annotation

Genes annotated directly (2):
- POT1 (protection of telomeres 1): enables, IBA; IEA
- TERF2 (telomeric repeat binding factor 2): enables, IBA; IEA

Genes annotated directly: enables, IEA (6):
- TERF1 (telomeric repeat binding factor 1)
- RPA1 (replication protein A1)
- HNRNPA1 (heterogeneous nuclear ribonucleoprotein A1)
- NABP2 (nucleic acid binding protein 2)
- CTC1 (CST telomere replication complex component 1)
- TERF2IP (TERF2 interacting protein)
